Compounds and their targets, Probes & Drugs
Organism: Homo sapiens

PD188134: CNR1 (cellular pActivity 7.71); TRPV1 (cellular pActivity 5.96); CNR2 (cellular pActivity 6.76)
PD090287: CNR1 (cellular pActivity 7.74)
PD090289: CNR1 (cellular pActivity 7.76)
PD093623: CNR1 (cellular pActivity 7.77)
PD092315: CNR1 (cellular pActivity 7.77); CNR2 (cellular pActivity 8.19)
PD091885: CNR1 (cellular pActivity 7.78)
PD243171: CNR1 (cellular pActivity 7.79)
(Rac)-MRI-1867: CNR1 (cellular pActivity 7.82)
PD243290: CNR1 (cellular pActivity 7.83)
PD242385: CNR1 (cellular pActivity 7.84)
PD090793: CNR1 (cellular pActivity 7.85)
PD090799: CNR1 (cellular pActivity 7.89)
PD091859: CNR1 (cellular pActivity 7.89)
PD091899: CNR1 (cellular pActivity 7.89)
PD243810: CNR1 (cellular pActivity 7.89)
PD089444: CNR1 (cellular pActivity 7.9)
PD089450: CNR1 (cellular pActivity 7.94)
JHU-75528: CNR1 (cellular pActivity 7.96)
PD090805: CNR1 (cellular pActivity 7.99)
PD242430: CNR1 (cellular pActivity 8.04)
PD093613: CNR1 (cellular pActivity 8.05)
PD093599: CNR1 (cellular pActivity 8.09)
PD242506: CNR1 (cellular pActivity 8.09)
PD242086: CNR1 (cellular pActivity 8.12)
PD093605: CNR1 (cellular pActivity 8.14)
JWH 412: CNR1 (cellular pActivity 8.14); CNR2 (cellular pActivity 8.49)
PD090296: CNR1 (cellular pActivity 8.15)
PD090285: CNR1 (cellular pActivity 8.18)
PD089458: CNR1 (cellular pActivity 8.21)
PD091168: CNR1 (cellular pActivity 8.21); CNR2 (cellular pActivity 9.05)
PD089019: CNR1 (cellular pActivity 8.22); CNR2 (cellular pActivity 7.28)
ADB-P7AICA: CNR1 (cellular pActivity 8.24); CNR2 (cellular pActivity 8.15)
PD090437: CNR1 (cellular pActivity 8.25); CNR2 (cellular pActivity 8.89)
AB-005: CNR1 (cellular pActivity 8.26); CNR2 (cellular pActivity 7.76)
PD089460: CNR1 (cellular pActivity 8.28)
PD091873: CNR1 (cellular pActivity 8.28)
PD091883: CNR1 (cellular pActivity 8.28)
CB-86: CNR1 (cellular pActivity 8.28); CNR2 (cellular pActivity 8.1)
PD093597: CNR1 (cellular pActivity 8.31)
PD090801: CNR1 (cellular pActivity 8.33)
